PMC6857441 F3
Homo sapiens, Enrichr library PFOCR Pathways 2023

Study: PMC6857441
Set type: genes read from a pathway figure of a published paper
Resource: https://pfocr.wikipathways.org/

Genes (20):
CYP17A1, SULT2A6, HSD11B2, CYP11B1, SULT2A4, SRD5A1, AKR1C21, SULT2A1, AKR1C18, AKR1C3, HSD11B1, HSD3B2, AKR1C2, SULT2A5, HSD17B2, CYP11B2, PAPSS2, POR, HSD3B1, FDXR
